Organism: Homo sapiens
Source: Harmonizome dataset GeneRIF Biological Term Annotations
Set type: biological term
Association: gene-biological term associations from literature-supported statements describing functions of genes
Measurement: association by literature curation

Genes (11):
CCT2 HSPA1A IFNB1 KPNA1 MAVS MX1 ORAI1 PLK1 RIGI STIM1 TRPC1

Set: pb2
